Organism: Mus musculus
Source: Alliance of Genome Resources disease annotations
Evidence codes: IEA electronic annotation

Associated genes (1):
- Ndufs8 (NADH:ubiquinone oxidoreductase core subunit S8): implicated via orthology, IEA based on NDUFS8 (Hsa)

Disease: nuclear type mitochondrial complex I deficiency 2
A nuclear type mitochondrial complex I deficiency that has material basis in homozygous or compound heterozygous mutation in the NDUFS8 gene on chromosome 11q13.2.
Identifier: DOID:0112083
Synonyms: MC1DN2
Parent terms: is a autosomal recessive disease; is a nuclear type mitochondrial complex I deficiency
